cellular response to methionine
Bos taurus, Gene Ontology annotations

Any process that results in a change in state or activity of a cell (in terms of movement, secretion, enzyme production, gene expression, etc.) as a result of a methionine stimulus.

Identifier: GO:0061431
Parent terms: is a cellular response to nutrient; is a cellular response to amino acid stimulus; is a cellular response to nitrogen compound; is a cellular response to oxygen-containing compound; is a response to methionine
Aspect: biological process
Evidence codes: IEA electronic annotation

Genes annotated directly (3):
- MTOR (mechanistic target of rapamycin kinase): involved in, IEA
- SAMTOR (S-adenosylmethionine sensor upstream of mTORC1): involved in, IEA
- MAT2A (methionine adenosyltransferase 2A): involved in, IEA
